# SAMD1

Organism: Homo sapiens
Source: miEAA, miRTarBase mature

microRNAs (10):
hsa-miR-132-5p hsa-miR-19b-3p hsa-miR-204-5p hsa-miR-211-5p hsa-miR-3119 hsa-miR-4446-5p hsa-miR-4755-5p hsa-miR-5006-3p hsa-miR-623 hsa-miR-6832-3p
